Organism: Homo sapiens
Source: TFLink, small- and large-scale evidence (part 1 of 2)

Targets (4349):
SERPING1, ECE1, RPL41, ANAPC16, RPH3A, FIZ1, SYP, STAT6, PCIF1, PTPN11, BICRAL, ACADVL, TBC1D19, TBL1XR1, DONSON, SLC39A13, ATAD3B, MAMDC2, H2AC21, EIF1AD, ZNRF1, SEC14L1, METAP1D, UBL7, KBTBD2,
DCAF6, TCP1, MINDY1, HERPUD2, GARS1, GBA1, KIF3B, ZNF180, ALG1, RNF44, STX16, KLRG1, CUL9, ANKRD11, EFNA4, PPARA, TIMM50, CST3, LSM4, CRYAB, B4GALT4, CDK1, UPRT, MAPKAP1, SAFB,
SNAPC5, GREB1, ARL6IP1, CLTRN, MRPL49, MAGOHB, ZNF425, WASHC2C, TRAPPC12, USP34, TPRKB, DOP1A, KDM6B, DCTD, MAP3K12, ADGRA3, KLHL23, SELENOV, HDDC3, HSPB2-C11orf52, PER2, DHRS4, GTPBP10, PELO, EDA,
DYM, POLG2, ANKRD28, PLOD1, BCAS3, DIAPH1, TMEM135, NAA20, CHD1, FAAP20, QTGAL, ENTPD6, ELP2, KCNK4, CPLX2, KAT7, CCDC125, FOXN3, EDNRA, CALR3, CEP250, RUNX2, POLR2E, SORL1, GSK3A,
SKIDA1, ERF, MAML3, PPP1R3C, YIF1A, SERPINA1, PIK3CA, C1QTNF6, CDKN1A, NECAP2, RIN1, ANKRD36B, SLC25A16, FOXJ3, CCDC163, HOMER2, POLR2I, RAB29, PQBP1, SPTLC2, SLC66A3, CEP112, UPF3A, PPP1R3E, IMPDH2,
PXK, ZNF106, SORBS1, CPSF2, SHANK2, RHEX, DHRS1, ARB2A, TMEM260, CHD1L, FKBP10, ZNF436, ZCCHC4, UBQLN4, TIMM22, FADS1, EEPD1, TRIM24, CACNA1D, PTS, PSMG3, FNIP1, AK3, TMEM259, NUBP1,
FBXO28, GPR137C, CXorf38, FAM117A, PARP14, NEB, THTPA, MDH2, CDC23, SPRY1, CABLES2, POLR1F, CENPA, DALRD3, MAP1A, IGF2BP3, PINK1, RNF38, ADAP2, FAM181B, AP5S1, ZNHIT2, SMIM7, UBE2Q2, DACT1,
LARP4, SPHK1, KDM1A, CCZ1B, C12orf76, APOL2, SMAD6, LTO1, TBCD, TNFRSF1A, ADPGK, ZDHHC5, RNF114, SLC1A5, ABAT, MBL2, NEDD1, AKAIN1, ZNF524, MEST, SLC71A2, SNRPN, CEBPB, LDB1, ABI2,
NELFCD, NIT2, FEM1B, H2AC7, SNAI1, PLEKHA3, ACAD8, CRAMP1, CSMD3, MUS81, RARG, SERAC1, REG4, AGXT, SARM1, COPS7B, SAMD4A, RTN2, ATXN7, TMEM140, SPDEF, CBLN3, MGST3, RPSA, FBXO33,
MAP4K3, DISP1, AKT1S1, ACSL6, PRKAR2B, ARX, GPR82, ZNF888, CYBA, BRAP, MAST3, TAF6, METTL2A, KIF2C, OBSCN-AS1, EFNA3, PPP2R5D, SAMD3, CACNB1, FKBP3, ZNF30, PLEKHJ1, DCN, ARHGAP5, DDX55,
SLC2A9, NES, NDUFA12, ACOT12, MALT1, TAS2R14, HSPA1B, TFRC, SH3D19, MYLK3, ADAM15, SOCS4, HYOU1, CDH24, WDR11, YWHAZ, GSN, ZHX1, GPATCH8, MPHOSPH9, GRK6, KLHL5, SLC25A25, NPDC1, CRBN,
ZNF862, SALL2, THRA, MCMBP, PIWIL2, GSTO1, NUF2, PEX19, CATIP, AP4E1, GRM1, RSPO4, ATOSB, ACTA2, DROSHA, TMEM45A, TXNDC17, EXOSC4, ETV4, GEMIN7, HYAL2, TM4SF1, EPO, SPRYD7, CSNK1G2,
TMED10, HOXC10, TLE3, ECI1, CNP, PKM, CELSR3, TMEM65, DHRS13, CNGB1, RNF138, SETD5, GAMT, RBBP6, TMBIM1, ZNF529, UXS1, ETNK1, CCNYL1, CCDC154, ACSM3, MGRN1, PHIP, POGLUT3, WDR47,
RPS8, AMN1, NAXD, EOLA1, CCND1, NFIB, BPNT2, ZNF696, JMJD4, SNRK, TRIB3, CORO2B, RPL36A, FAM20C, ANP32E, DDR1, ANAPC11, C5, CWC25, SOX13, TOB2, UBE2J1, ARPC2, CNIH2, CIC,
HTR1A, TMEM59, EEF2K, GZF1, PPM1A, PSMD1, HIF1AN, TM9SF2, SNX19, EXOC6B, ZNF280C, SRXN1, FAM47E, EXD3, RPS4X, BRCA1, CHP1, PRPF18, TXNRD1, CYB5D2, USP39, OBI1, ARRDC2, SFT2D3, STXBP3,
PSMF1, GNAI2, SCP2, CCDC175, USP15, ZNF500, C19orf53, SLC35D1, C16orf86, IER3, ARHGAP33, PCM1, GLS2, SLC22A5, SHC1, ZNF276, NDUFV2, STAR, COPS2, INTS14, SSBP1, ITGA2B, ALDH3B1, CMC2, VEGFB,
LZIC, SPRY4, PPP1R1A, FNDC3B, DEDD2, DDX17, SKAP2, PRR14L, ZNF48, C11orf68, TRMT61B, ITGA3, SOCS3, RPL28, NEK6, NDUFS3, F10, NOTCH2NLA, MYCBP2, DLG5, FBXL14, TMEM208, RNF111, VSTM2A, RPL7L1,
OLR1, CNOT11, AKR1C3, PPP1R1B, E2F4, AGFG1, GPRC5C, CDKL4, COIL, SMAP1, RFC4, ODR4, APAF1, RAB15, HNRNPH3, CAPS2, SMLR1, SMYD4, ZBTB34, PLCH2, PIDD1, CUL4A, PCNA, WARS2, EIF2B3,
CCDC71, KCTD5, SLC2A1, ACAT2, AFAP1, MXI1, ZDBF2, CLDN12, SCARB1, RESF1, ADCY10, BRME1, KLHL21, CYP51A1, TSSK6, TTLL9, MCHR1, GTPBP3, ANGPTL3, ALDH18A1, INTS8, ABLIM3, TRIM46, NAT10, ELP4,
POGK, ERLIN2, CST8, KLHL20, RIF1, SLC16A3, PAQR4, ZCCHC2, CRYM, INTS12, UBAP2L, SPAG7, CALM2, TRAPPC2, GDF15, TRAM2, HINT2, SH3GLB1, PPP1R15A, BRICD5, PHF12, MAFB, TCF7L2, CCNT2, NME2,
FTSJ1, IKZF3, NDUFAF1, DUSP7, DDR2, AVIL, HSD17B14, VSIG10, ABL1, PPP1R35, MANSC1, CIRBP, FDPS, BHLHE40, ZNF773, ATP6V1A, LOX, QTMAN, GAB1, RAB14, CIAO2B, TAX1BP1, CYB5R4, BIN3, MAST4,
HRCT1, E2F3, NFYC, CATSPERG, USP30, ARV1, ADCY6, ACOT2, LRRC27, PANK1, APOB, PTDSS1, RPL10A, SHH, DCTN1, PPARD, ANAPC5, IER2, PACRG, MYO10, PLAGL2, TRIM33, HUWE1, HAPLN1, COL27A1,
ZNF706, COBLL1, PLGRKT, SLC35E1, CSPP1, SREBF1, CARD19, SLC4A2, ARHGAP31, SVIP, EFCAB7, RAPGEF6, SLC6A12, CALCOCO1, MTHFS, AIF1, USP1, VGLL4, UGDH, BORA, YIPF3, FRG1, UEVLD, NET1, PDE4A,
ALYREF, FAM43A, RPS23, SUV39H1, EIF4E1B, TBX10, STT3A, TLDC2, CHD5, RNASE4, KMT2D, CNOT8, ANLN, BCAP31, PXT1, FCGRT, RPL36A-HNRNPH2, ZNF8, DPY19L4, MCAT, HMGN5, TK1, NEURL2, MTHFD1L, CXXC5,
YOD1, FANCI, CNRIP1, CCT7, KLLN, ANXA10, DNAH10, HIP1R, MEIS1, GADD45A, CITED1, OSBPL10, MEIOC, UBE2L3, MBTPS1, PCBP1, ZRANB3, CHMP3, STOML1, NIBAN3, ZBTB5, HAVCR2, HAAO, CRACD, SANBR,
ZNF608, CDV3, HLA-DMA, KDM5B, IKBKE, PA2G4, MRPS23, XG, TMEM123, PSTPIP1, PRR5L, NBPF19, TFB1M, C1orf210, PDE4B, HK2, DNAAF6, GASK1B, TAF7, MARCHF4, TMEM178A, DNAJB12, PTEN, SESN2, RAD9A,
LGMN, ZNF24, MIS18BP1, PARP1, SAPCD1, CD86, DMXL2, CKS1B, SMDT1, CPB2, FMC1, GSAP, C1QTNF1, PPP2CB, MTRR, PCSK1N, RNF128, HBP1, H3-3A, NELFA, GGT1, LSAMP, ESAM, GRN, SCNN1G,
PLA2G6, RGN, CTNND1, NRIP1, ZMYM4, DUS1L, ATP2B1, RPP14, CASZ1, ATXN2, AXL, CXCL13, PDZK1, MTERF1, ABHD8, KBTBD4, KIAA1217, NDUFB6, CZIB, HHEX, KCNA2, SLC25A46, MRTFB, OPHN1, CAMK1,
SDF2, ZNF688, CDK11A, SLC9B2, THEM4, DBF4B, PHF7, TNFSF4, PGCKA1, ZSCAN12, NOSIP, CPT2, ZFP36L1, DUSP15, CTSA, CUL2, JAGN1, ISG15, NUDT7, OLFM1, CCT3, TMEM91, MNAT1, PEG10, IL11,
RPS2, ARFGAP2, CCNL1, TOP1MT, PAXBP1, MZT1, GLMP, DCUN1D3, MYOM1, FTSJ3, CASP9, PPP1R12C, HSD17B6, NAT8, TSR1, MAGI2, NLRC4, CCN2, GTPBP8, H4C1, ADORA2A, ARHGEF2, FRS2, CDK11B, PARP2,
COPG1, SARNP, KIAA0319L, HAUS6, SLC2A12, MTR, HSF4, AIFM1, WDHD1, SELENOP, AP1S3, GLOD5, GLI1, PSMD10, TMEM50A, PPP2R5C, PEBP1, LGI4, FOXO3, NPTXR, CLK4, SLC38A11, ITPKC, P3H4, HEMK1,
MAPKAPK3, FITM2, CA8, RTEL1-TNFRSF6B, OTUB2, LMO1, KIF2A, CARS2, NDUFB9, CARHSP1, LHX6, RNF146, TMEM141, YJU2, PUS10, CELF3, ASF1B, AKAP8L, CS, SPATS2L, MTMR11, CENPU, FRZB, CNGA1, RPL15,
RAD18, MTIF3, APLP1, CEP120, ANP32B, AGAP3, MYADM, DPEP2, RBFOX3, CYP2B6, ZC3H12D, ENTPD8, TCHP, NKX3-2, SC5D, C1QL4, CYP8B1, IL1R1, NXPH3, BCAT1, MAPK11, CBX7, DAZAP2, SNW1, PURA,
ARL4D, LARP1, PTPN9, LIN54, CPNE1, TMEM232, BBIP1, RC3H1, UNC79, ANKRD40, EIF3H, KCNB1, BRMS1, POLR2J, PEX13, RPS29, EOLA2, GVQW3, HSPH1, GOLIM4, TZMP1, STYX, RUBCN, BUB3, LRRC37A3,
PHF10, ADGRG1, KANK1, PLAG1, RPL10, PFN1, CCNT1, CDK14, FGA, AHCYL2, RSPH14, SPIDR, N4BP1, CSNK1G3, LUC7L2, TIMM10, ZNF853, ASF1A, NUDT4, ANO8, SEC13, SMIM29, RDH13, FBN3, MED7,
ALKBH8, RBBP8, FRAT1, TMEM183A, TMEM181, EPB41L4B, KHDC4, FGGY, COPS6, FARP1, MEF2C, RPS16, BORCS7, GLRX5, MYL6B, DCUN1D4, COX7C, AGO2, ATF6, SLC38A7, NR1H3, SOWAHC, C2, DOCK4, KDM8,
PXN, C3orf80, CYP4F12, VWA8, SLMAP, METTL4, TIGD2, UACA, SPARCL1, PCDHGC4, METAP1, QSOX1, ZFHX2, MAML1, WSB2, PDE8A, ADAT2, NYNRIN, CILK1, VWC2L, PEX12, TMEM67, NEK8, ANKHD1-EIF4EBP3, RNF141,
ITGB3BP, UPK2, SLC35D2, UGT3A2, SMAD1, ZNF721, ZNF841, AFP, KCNF1, RPS6KB2, PRDM10, HELQ, JADE1, EML3, C6orf62, AFG3L2, CHD3, SNX17, PIF1, ESCO1, SMIM10L1, INPPL1, NDST1, SEPTIN10, MDC1,
STUM, SMIM12, CIDEC, KIF16B, MVK, ATP5MK, CKLF, DHRS4L2, PRDM1, PGAP2, PLEKHG3, ZNF616, UBXN6, VPS72, CHD9, TOR2A, ARNT, PPAN, MBLAC2, SHB, PLK3, FBRS, ACAT1, MKKS, DCAKD,
SRFBP1, FLII, PIKFYVE, PDZD8, CSNK1D, ADSS1, SGIP1, TJP3, TTC33, MPP2, CIB4, AHR, EIF3G, RPS7, SLTM, CFLAR, SLC25A45, EXOC3L1, HTD2, STK3, HM13, LMAN1, CAST, RFFL, MAF,
SIRT1, IRF2BPL, HPDL, HSPA5, DVL2, TAT, FUCA1, ELMO1, BECN1, HFE, PLEKHG5, PLXDC1, NOL9, YTHDF2, TNNT1, P2RX6, SIRT5, C1D, KIF4A, MEP1A, PIGG, SNX15, NFKBIA, PSKH1, EMC7,
DMC1, FKBP7, PSME3, BTBD3, TMEM144, SLC25A3, LMBRD1, WWOX, ASCC1, CCDC88A, ZMAT3, C19orf44, TCIM, ZNF517, EPHA1, CTSC, SMG8, INSR, TBC1D12, MT2A, ATP6V1G2, TSG101, BZW1, NDUFS2, BPHL,
TMEM106A, TMSB4X, C2CD5, IFT140, ME3, ALG5, MPLKIP, ZNF547, SORBS3, FBXO31, CSTF3, TMEM63C, ZBTB35, MC1R, XPO5, TBX6, CITED2, TRAPPC2B, INO80B-WBP1, B4GAT1, SNRPB, CGRRF1, RSBN1, SET, SIGIRR,
G3BP2, VDR, ABHD2, CPAP, ATF4, C6orf89, RBM27, DNAJB13, PPP2R5E, SIX1, RPS12, USP54, BCL9L, STK25, DENND1A, ZNF518A, DPP9, EIF3B, NCOA7, ZNF219, DCAF4, NFIA, TOMM5, TRADD, CBR1,
IL1RN, TBC1D22A, MED23, ATP6V1D, NOS3, ZNF143, PIM1, MYH11, SPRY2, ADAP1, HNRNPU, TMEM214, AGMO, FAM156A, ZNF451, PLEKHG2, ZNF607, POP7, DHX34, TYW1, DNAJC7, RARS1, MPV17, C17orf75, ZRANB2,
CYBRD1, MAD2L1BP, OPA1, TBC1D16, MAFG, CLK1, ABCC2, RBM18, HSPE1, OPRM1, INTS4, METTL23, RAB18, DHTKD1, PHKG2, FIRRM, CDK5RAP1, TRIM29, C8A, ADI1, IL1R2, CFAP68, TBCB, MMP19, BTBD7,
FAM120B, SKP2, POLR2C, ATP2C1, AHCY, ZDHHC4, DNAJC11, LTBP4, SPAG4, WDR48, ESR1, TXNIP, KLF5, ZNF644, ZCCHC7, SYT4, HAND1, STYXL1, PC, RTEL1, OGDHL, SMPD3, NUFIP2, NUS1, CCS,
CHST15, KDSR, FAM135B, NDST2, TAF2, ZSCAN9, USP4, BRSK1, PGBD3, IKZF5, CPE, ILK, RBM28, DAB2IP, SLC25A18, FAM171A1, CCDC86, CSRNP3, CCDC137, SOCS2, PGAM5, PIAS3, PDGFB, LRRC4C, NAA35,
SERPINC1, CTSD, TRMT2A, PEX3, MAFF, SMG5, C2orf78, EPHB3, KLKB1, OSCP1, EP400P1, ANXA2, CRPPA, RREB1, MRPL22, PUF60, ZKSCAN5, SH3RF2, RNF13, SLC13A3, EMX2, SNX24, NCBP2, RAD50, TRAPPC8,
DDX56, H2AX, SF3A2, SLC39A6, HSPD1, ZNF7, PAMR1, ARID3A, ASMT, GOLGA5, TEX2, SERPINB9, SULT2A1, HEBP1, VTA1, TJP2, JAG1, ABCB7, CNST, NBAS, NUP205, TP53, QRICH1, BMS1, MAP3K13,
ALAS1, ACAP3, ARID1B, PSMD3, PITPNM1, CHCHD7, RTN4, RND1, RBM17, MYDGF, LAMB4, SLC26A6, ADAM22, SUN2, UGT2A3, TLK2, CREBZF, TADA1, SLC12A6, MAP4K1, TAMM41, LOXL2, SPATA32, OCEL1, BNIP2,
TMEM94, GALK2, ZNF775, F11, SOX5, BCKDK, KLHDC10, LHFPL1, NEIL1, CAMK2G, MECR, ESF1, TRIB1, ITGA1, PSMA5, PRRC2B, DNAJA1, TANK, CRYGC, CPT1A, FRRS1, NOP53, SEC31B, GDPD1, REX1BD,
IL40, BUD13, NDUFA13, ENDOV, GAS2, RNF6, PSD3, FZD5, PRR5, TMEM72, SHANK3, IQCB1, FAM110A, GRK4, PIK3R3, RAB30, H6PD, RPS28, MAP3K7, H2AC11, TMED2, LPAR6, TMEM120B, ARL14EP, C4BPA,
RMC1, CNOT12, METTL18, MTAP, SPICE1, AMBRA1, PYM1, DNAJC5, RPS26, HSPE1-MOB4, SERPINF2, CDC73, TTLL4, RETREG3, SLC7A9, CBX6, SZT2, ATF7IP, CCL16, TATDN1, AOPEP, POLH, SNX31, CCDC12, CCDC25,
CEBPA, TBX3, TXNL4B, FBXL17, TDP2, MGAT5, CLUH, KCNC1, APOC3, ALG14, PIP5K1A, SYNJ1, CHTF8, GNAI3, ZNF444, SRSF2, F7, TULP1, RPL38, POFUT1, PMPCB, GLYATL1, ASPM, H2AC14, H3C1,
LRRC23, FASTKD4, ALDOA, SZRD1, TMEM109, SLCO2B1, PLCXD1, GSTA4, LRP6, GNE, RAB37, CDK4, CIT, DORIP1, VPS9D1, PRRG2, RFX1, PFDN1, RNF168, TTC13, DNM1L, COL4A3, DENND10, FNBP4, TRMU,
RAB5IF, PLPPR1, TMED1, TMCC2, STX16-NPEPL1, STIM2, TMC6, ELF1, CD8A, C1orf35, TMPRSS9, TOP1, ZC3H6, TUBA1B, MRPS14, AARS2, PKDCC, SPRED1, FGG, FAAH, CES1, KCTD3, OTUD7B, ZNF768, AFF4,
USP19, PCGF5, BRI3BP, NFATC4, SCD, ITK, SETBP1, KYAT1, DGLUCY, EAF2, PAH, CSTF1, VPS26C, PSMA1, ORMDL3, BICDL2, TGFBI, CDC37L1, SRRT, TGFB1, DUSP16, GOSR2, RPL17, TMEM98, TRPT1,
MAP2K2, DNMT3A, PRMT7, CD2BP2, SLC7A11, TGDS, PRR4, ARRB1, PSMD2, MTMR12, H2BC3, CCT6A, APP, MBD1, SEC23A, MRPL40, PCED1A, CFAP410, PYURF, DLX6, RBM24, PPP1CA, POP4, LMNTD2, ZC3H3,
PPOX, PRIM1, ZBTB41, CLU, PHACTR2, LPP, MRPL44, EPSTI1, ZFP36, DMGDH, RNF43, CETN2, ENO3, CALHM2, THOC2, ZNF341, CLDN6, PRKD3, POM121C, SECISBP2L, PLEKHH3, AFMID, MTA2, IGFBP1, APH1B,
MAPK8IP2, ANKRA2, EEF1AKMT2, KRT8, IL6R, OTUD5, PTTG1, NPM1, UQCRC2, NBN, APTX, NOX4, JMY, RPA2, EPS15, PLIN3, RUSF1, SUPT5H, RBM6, H2AZ1, NDUFS5, TAS1R1, SFI1, RHOC, DUS2,
RFK, SHISA5, TET1, MUSK, RAPGEFL1, HYAL3, SCAF11, FBXL9P, MRPL11, SLC45A4, ZFPM1, DNAJA3, TEAD4, IL1RAP, DFFA, GPHRA, DKK1, ETFA, HEXA, DNAJC25, TTBK2, TLE1, DDX1, NDUFV3, C8orf82,
RCN1, ZNF747, ZMAT2, LMNA, SPOUT1, GNB2, CHRDL2, HAS3, TCIRG1, GID4, ANKRD1, CDKN1B, XKR9, TNS2, HGFAC, CCNC, SH2D6, ANG, OAT, SLC25A32, UTP3, DERPC, INAFM1, GABRE, FASTKD5,
RASSF7, GPANK1, ZSCAN31, WDR36, SRPK1, UBOX5, ATOSA, TSFM, ACADSB, HAGH, CDC42EP4, RSRC2, PKP4, CASC3, VGF, SHOC2, ELK4, FOXA1, TNIK, BFAR, NMNAT1, TIA1, MCAM, KRT7, UTP14A,
CNEP1R1, DMPK, SLC1A4, EXTL1, TRAPPC6B, ZNF771, CRIPTO, CDK6, TUBGCP3, ATAD2, APOA4, BAIAP2, PKLR, TASOR2, SYVN1, MRLN, PHETA1, ENKD1, RAB1A, HS3ST2, SRRD, PSORS1C1, AQP7, PBX1, MEF2B,
TMEM51, MSTO1, SEZ6, NETO2, GATAD2B, GRK2, CLK2, SNX4, HSD17B12, PGGT1B, POLDIP3, ZNF532, STEAP1, ZNF449, DCUN1D5, LTBP1, MCM10, SLC27A5, EIF2B5, SFXN3, HTR5A, MEMO1, THAP10, JAM2, LGALS1,
TMC7, NBR1, DNM1, CABIN1, ELOVL6, DMAP1, CHST13, VWA5B2, KMO, NCAPG, FAM110D, STK32C, ATG2A, GRIA3, GPR37L1, TMX2, LACTB, ELOVL1, ZNF843, RASSF6, MAPKBP1, PROSER1, DEDD, SCN3B, NDUFV1,
THAP12, MED24, DCHS2, GRHL3, CHKB, JRK, ST7, VPS29, DHRS2, CDKN2D, C1S, REEP5, TRABD2A, ITM2C, FRMD3, ZCCHC10, LRRC75A, PLEKHA6, IL4I1, NR2F6, GCLC, NSUN5, BAZ2A, POMT2, CPD,
B3GNT7, SORBS2, ZNF354A, ALDOB, WDPCP, RNF19B, DIP2C, GABRA4, FYCO1, CLEC16A, TFB2M, TANGO6, SH3BP2, DIXDC1, ATP2B4, ASXL1, TXN, EDF1, RELL1, STAT1, MATK, NKIRAS1, PPP1R9B, GJB1, VPS45,
ATG14, QDPR, CASP10, DCAF16, LRP12, PPIL1, TK2, PRICKLE1, PLAAT3, OXA1L, DENND2A, DRAP1, SERPINF1, WSB1, PLXNA2, SLC25A13, SLX9, RBM22, RNF130, ASXL2, BACE1, CD300LG, ZCCHC9, MACROD1, DNAJC24,
RTN4R, ITGB5, NBEAL1, PDGFRB, CAPZB, HPD, OSGEPL1, PUS1, TAF1D, LARP4B, M6PR, RPL37, COL9A1, GTF3C3, KCNH6, LAX1, FLI1, HNF1A, PRDM8, MSL2, ZSCAN26, TMCO6, STX18, KIF13B, CCL15-CCL14,
MOV10L1, SPSB2, WBP1L, MYPOP, EHBP1L1, SH3TC1, NRG2, ZNF181, ZER1, GHR, TJP1, WDR53, TUT1, EEF2, CDK2AP1, CRK, SEMA3B, PBX3, TSPAN14, UBA1, NSG2, SRSF4, IL4R, ELL, IL5RA,
BCAR3, FKBP14, GFPT1, FNDC10, GMPS, C6orf120, NDUFB7, MLST8, ATP13A4, TEX10, ZNF572, TMEM41A, GCGR, KDF1, UTRN, EIF2D, ANKS1B, LLGL2, IL13RA1, RAB31, PABPC1, PLEKHA1, UBXN8, EEIG1, CHCT1,
CCDC134, ZBED6, ENPP3, MMP26, RIOX1, MRPS18A, HDAC11, ABCA7, YLPM1, NPTN, NSA2, SREBF2, HYCC1, SYNE4, PTGES3, TLN1, SRRM3, LIN7C, ITPR1, RRAGA, SMAD7, PLEKHM3, BTBD19, SHLD2, ERVV-2,
VPS37A, TMEM82, POMP, DHRS7, CMSS1, PPIH, KANSL2, CLCF1, ABT1, DYNLT4, SDE2, PLEC, GAS2L1, SPRYD3, SQLE, CCDC198, MTERF2, SEPHS1, PTDSS2, CCAR1, SLC25A38, LCK, PGBD1, BICDL1, DPM3,
NME5, UPB1, NUP54, RBSN, DGKZ, ZBED8L, TP53I11, GTF2H2C, HNRNPF, TIGD1, ZBTB45, MTMR4, PHKB, ZNF669, ITPRIPL2, TMEM139, PLXNB1, PUDP, NFKB2, TGFBR1, FOS, AGO3, RBPJ, EFHC1, IFRD2,
HAMP, MRPL16, TMCC3, CLYBL, UTP11, SSH2, ASXL3, NT5C3A, ABCD2, SUCLA2, TM9SF3, DDIT4, ELAVL1, ARHGEF10L, FSAF1, GON7, EPRS1, RRAS, CPNE2, ARSG, KPNA4, EXOC4, DNAAF5, PRM3, KCMF1,
ADAMTSL2, RCL1, RPL22L1, NIPBL, NDRG2, TAGLN2, ATAD3A, NOLC1, CD276, FN1, UTP23, ARSB, HCAR3, HDAC5, USO1, ETNK2, CRYZ, BOLA1, FAM114A2, PWWP3A, NR3C1, ZNF689, ITGB1, DARS2, SLC25A10,
SMG6, KAT5, GPT, AGL, ADAM19, SKA1, JUND, IL11RA, VPS37C, CFDP1, FRS3, TTC5, MYL12B, MRPS18C, DAZAP1, LRIG2, NUDT14, CPSF1, SAMD10, FAM20A, SMAD5, ZNF564, LYPLA2, CTXN2, ZNHIT6,
ZNF432, PPIE, ZNF19, C18orf32, TRA2B, RPS25, SLC34A1, PAXIP1, MLLT3, HS3ST3B1, MRPL45, GAS7, ZMYND8, RPL29, CCNB1IP1, PLEKHA8, ZZEF1, PHLDB3, SBNO1, TPT1, SPCS1, SPOP, IER5, PSMD13, SYBU,
SNRPE, ZNF3, CHD2, HIRA, NME1, EBNA1BP2, CLIC1, RBM33, CACTIN, MBNL3, RBM45, SLC7A6OS, COQ8A, STK11IP, SVOP, EEFSEC, SNX1, ADIPOR1, EIF4EBP2, ATF3, MTMR2, ZNF701, FKSG49, RNH1, BRD3,
SDCBP2, DNAJC3, HERC3, L3HYPDH, SSR3, LMNTD1, MPPE1, S1PR5, CNOT2, APOH, EIF4A3, NFKBIL1, MED15, PTPRS, GOLGA1, GOPC, GPR137, SERBP1, NSMCE2, TGIF1, PRMT2IP, NINJ2, MRPL19, NOP14, PIP4P1,
IVNS1ABP, TRIM74, TMEM74B, SERPINA6, PNRC1, STIP1, EVA1B, NDUFAF5, APOC4, CXXC4, PRKCH, MTA3, TSPAN10, ADAMTSL4, H1-0, C1orf53, TTC6, PLCD3, LIN37, ROBO1, SCFD1, TMEM219, PCK2, PCBD2, APBA1,
CHD8, TRMT13, RNF220, GTF2I, TRIP4, SLC9A1, RBPMS, EIF4E, CLK3, VAPB, NBPF15, ELF3, OSR1, C1orf105, PRPF8, UGP2, F12, DUS4L, AP4B1, FXYD1, FAM13B, ITPRIP, SATB2, SEPTIN8, GGA3,
UNC5CL, LANCL2, EHD1, GGPS1, NECAB3, NUP62CL, PRDX2, TRBC1, METTL9, NOL7, ACTB, UAP1, DCAF13, SLC25A42, RPS15, TPST1, PRICKLE3, LTBP2, COQ5, HES1, SPSB1, MSL1, SDHAF4, VCF1, VTN,
MTBP, RHOBTB3, ZCWPW2, CEP70, KCNH4, WDCP, NAPB, ID1, TGFB1I1, KIFC1, ERCC6, EXPH5, MALSU1, UQCC3, KDM2A, SPMIP6, CDK5RAP2, FUBP1, WWC1, PRUNE1, ARSD, WDR81, INPP5B, TOMM34, ANKRD13A,
LAMTOR2, RANGAP1, TRIM15, NUDT22, SLC44A1, LRRC59, FTL, GSTO2, PSMB8, CHPT1, STX5, CCDC107, CNPY4, ATP6V1E2, LRIF1, SLC16A6, MORC2, LAMA5, TSEN15, NOC4L, DPF3, SSRP1, HACD2, RAB21, NR1I2,
PPP2R1B, RPL6, TAF15, MRPS26, MIP, SCAMP1, DCK, MRPL13, SAMHD1, PACSIN2, TP53BP2, KLF11, CDK13, TMEM45B, GALNT4, ZSCAN10, MICAL3, ZNF805, ANKRD23, UBE2V1, SMC3, C3, TEX14, SPRED2, FPR1

Transcription factor: ZNF652 (zinc finger protein 652)
